Organism: Homo sapiens
Source: miEAA, NPInter mature

microRNAs (43):
- hsa-miR-135b-3p
- hsa-miR-302b-3p
- hsa-miR-3148
- hsa-miR-193a-3p
- hsa-miR-31-3p
- hsa-miR-873-5p
- hsa-miR-545-3p
- hsa-miR-4306
- hsa-miR-3163
- hsa-miR-455-3p
- hsa-miR-802
- hsa-miR-193b-3p
- hsa-miR-26a-2-3p
- hsa-miR-520c-3p
- hsa-miR-26b-3p
- hsa-miR-520d-5p
- hsa-miR-1237-3p
- hsa-miR-505-3p
- hsa-miR-548c-3p
- hsa-miR-520b-3p
- hsa-miR-216a-3p
- hsa-miR-550a-5p
- hsa-miR-1297
- hsa-miR-96-3p
- hsa-miR-30c-1-3p
- hsa-miR-3143
- hsa-miR-513c-5p
- hsa-miR-1262
- hsa-miR-562
- hsa-miR-302e
- hsa-miR-544a
- hsa-miR-520e-3p
- hsa-miR-372-3p
- hsa-miR-302a-3p
- hsa-miR-185-3p
- hsa-miR-520a-5p
- hsa-miR-373-3p
- hsa-miR-1251-5p
- hsa-miR-577
- hsa-miR-30c-2-3p
- hsa-miR-302d-3p
- hsa-miR-514b-3p
- hsa-miR-3153

microRNA set: HSPB11
